cataract 44
Saccharomyces cerevisiae S288C, Alliance of Genome Resources disease annotations

A cataract that has material basis in homozygous mutation in the LSS gene on chromosome 21q22.

Identifier: DOID:0110267
Synonyms: congenital cataract-44; CTRCT44; total early-onset cataract
Parent terms: is a autosomal recessive disease; is a cataract
Evidence codes: IEA electronic annotation

Associated genes (1):
- ERG7 (lanosterol synthase ERG7): implicated via orthology, IEA based on LSS (Hsa)
